SATB2 (SATB homeobox 2)
Homo sapiens, ChEA3 tissue library, retina

Content: genes co-expressed with the factor in samples of this tissue

Co-expressed genes (299):
ULBP1, SLC25A37, SLC23A3, TTPAL, RBMS2, STK4, ITPR3, STK10, ZFP64, PARP14, TMEM63A, PRKAG2, GJC1, IGF2R, ASAP1, RIGI, TRIM7, RP11-33O4.2, ZC3HAV1, ADGRG6, SHC1, DFFA, RNF213, MICAL3, ECE1,
SNX9, PDGFB, LIF, CD37, DIAPH1, ZNFX1, YARS1, DUXAP9, SLC22A13, USP31, LAT2, SP6, HELZ2, THSD4, OSMR, DIO1, SKA1, PLAU, BMS1P22, APOBEC3D, ARHGEF5, BICC1, C10orf55, ANO6, KIRREL1,
OAS3, PTPRJ, MYO1C, ADAT1, C1QL4, UBR4, ETS1, RPEP4, TEP1, TNFRSF10A, FRMD8, ARHGAP31, ITGB3, STARD4, APOBEC3F, NOL9, TRIO, FGD6, SLC4A11, STIL, BAIAP2L1, NTAN1, MLXIP, RAPGEF3, MTCYBP32,
CDK12, CLDN11, FOXK1, UBASH3B, IRAK2, AC016549.1, PFN1, CXCL2, POU5F1, MAVS, PRXL2C, NAP1L4P1, GNL3L, RBPMSLP, TAPBP, ETV6, IFNAR2, CBS, TMEM40, DNAJB6, AK3P5, SRGAP1, MICAL2, SLC25A43, PRKD1,
RAB3D, PPP2R3A, DLG5, BLACE, RP1-308E4.1, DUXAP8, NUGGC, ABCC3, EPHA2, RP13-39P12.2, PLEK2, VDR, ICOSLG, ABTB2, SLC9A5, TNFSF18, SLX4, DENND3, TNF, BOLL, TARS1, EBI3, CD40, FCHSD1, MYEOV,
AHNAK, KPNA6, BLZF2P, CTD-2372A4.1, ADM2, CTA-313A17.2, IER3, PLP2, ESYT1, IL27RA, ETV4, ERRFI1, CLDN4, RP5-1049G16.4, HNF1B, RP11-758B24.1, MYBL2, PAX8, PCBP2P1, MCOLN3, CLDN1, ZC3H12A, RP13-492C18.2, DAW1, NFAT5,
TXLNA, CSNK2A2, GPRC5D, SAMD4A, RPS6KA1, TIMD4, CPNE2, RAPH1, FNDC3B, CGAS, NDUFA9P1, TRPM4, IRF1, GCNT7, ZSCAN22, FMNL3, ARHGAP29, RP11-465B22.3, SMURF2, IL17C, HAVCR1, ARID3A, PTBP3, AC007919.19, RELB,
GALNS, AKR1B1, MOB3A, DRC10, WDR55, ZNF217, RP1-224A6.8, RAB22A, HUWE1, TRIM38, PSORS1C1, LAMB3, ZC3H18, PGAM1P7, TRIP12, RP11-5P18.1, CCNJP2, KLF6, HOXD10, CTD-2568A17.1, CASP8, GSPT1, NBEAP3, RP11-87N3.6, SGPL1,
HNF4G, MTF1, CBL, FAM133CP, PAX2, CHRAC1, FDX1P1, RP11-182I10.1, SLC48A1, H2AB3, TNFSF15, RP11-391L3.5, SRGAP2C, PDZK1IP1, NF2, JAK1, SHH, PPFIBP1, CLDN16, ATP8B2, TTL, H2AZP4, HMGB2P1, SLFN13, MPZL1,
NFU1P2, ARHGAP8, CD109, SRGAP2, RP11-383F6.1, TRIM14, AC002075.3, TOR1AIP2, MIDEAS, RAB29, OCLN, CCL20, RP11-161H23.10, FKBP1A, RP11-686G8.1, WNT7B, RP11-139E19.2, MRPL42P6, SPRED2, ORC2, KLRC2, RBM22P3, FLNB, ROR1, AL589743.1,
SNAI3, SBNO2, TCP11L1, TCF19, AC013444.1, IFITM9P, GFI1, CXCL1, LRP5L, PIP5KL1, ANKRD20A11P, TGM2, PHACTR4, NFKB2, PAQR7, TYMP, YBX1P8, SECTM1, UGGT1, SPATA32, TCL1B, RP11-129B9.2, RP6-191P20.3, AC255361.1, SUCNR1,
EREG, CDCP1, RP3-408N23.4, FLCN, AC013410.1, CLIP2, VRK2, FBLIM1, AIMP1P2, AC023283.1, SLC35F2, SNX7, CDC25B, KIF18B, RP11-182I10.2, EGFR, SIPA1L3, BCL10, PIK3CD, SPMAP2, MICB, TGFA, RP11-815I22.1, DTX3L
